Disease: focal segmental glomerulosclerosis 8
Species: Homo sapiens
Database: Rat Genome Database disease ontology annotations
Description: A focal segmental glomerulosclerosis that has material basis in an autosomal dominant mutation of the ANLN gene on chromosome 7p14.2.
Identifier: DOID:0111133
Synonyms: ANLN-related condition; FSGS8
Parent terms: is a autosomal dominant disease; is a focal segmental glomerulosclerosis
Evidence codes: IAGP association of genotype and phenotype

Genes annotated directly (1):
- ANLN (anillin, actin binding protein): IAGP from ClinVar; IAGP from OMIM; IAGP from ClinVar PMID:24676636; 3 more
